Organism: Mus musculus
Source: Gene Ontology annotations
Aspect: biological process
Further genes annotated only to more specific terms: 479
Evidence codes: ISS sequence or structural similarity

Genes annotated directly (1):
- Misp (mitotic spindle positioning): involved in, ISS

GO term: organelle localization
Any process in which an organelle is transported to, and/or maintained in, a specific location.
Identifier: GO:0051640
Synonyms: establishment and maintenance of organelle localization; organelle localisation
Parent terms: is a localization
Child terms with annotated genes: ribosome localization (15); chromosome localization (119); endoplasmic reticulum localization (4); Golgi localization (15); mitochondrion localization (66); nucleus localization (44); vesicle localization (136); spindle localization (64); establishment of organelle localization (298); maintenance of organelle location (11); peroxisome localization (2); organelle localization by membrane tethering (10); vacuolar localization (60)
